# positive regulation of signal transduction

Organism: Rattus norvegicus
Source: Gene Ontology annotations
Aspect: biological process
Further genes annotated only to more specific terms: 1753
Evidence codes: IBA biological aspect of ancestor; IDA direct assay; IEA electronic annotation; IMP mutant phenotype; ISO sequence orthology

Any process that activates or increases the frequency, rate or extent of signal transduction.

Genes annotated directly (6):
- Akt2 (AKT serine/threonine kinase 2): involved in, IMP PMID:19084003
- Cav1 (caveolin 1): involved in, IMP PMID:18039791
- Cdkn2aip (CDKN2A interacting protein): involved in, IBA; IEA; ISO
- Gata3 (GATA binding protein 3): involved in, ISO
- Ilk (integrin-linked kinase): involved in, ISO
- Vegfa (vascular endothelial growth factor A): involved in, IDA PMID:12483534

Genes annotated directly: acts upstream of or within, ISO (7):
- Eif2a (eukaryotic translation initiation factor 2A)
- Adamts20 (ADAM metallopeptidase with thrombospondin type 1 motif, 20)
- Pth (parathyroid hormone)
- Adipoq (adiponectin, C1Q and collagen domain containing)
- Eif2ak3 (eukaryotic translation initiation factor 2 alpha kinase 3)
- Maoa (monoamine oxidase A)
- Ptpn11 (protein tyrosine phosphatase, non-receptor type 11)

Genes annotated directly: involved in, IEA (11):
- Adgrg1 (adhesion G protein-coupled receptor G1)
- Axl (Axl receptor tyrosine kinase)
- Cd86 (CD86 molecule)
- Dlg5 (discs large MAGUK scaffold protein 5)
- Kdr (kinase insert domain receptor)
- Lrrk1 (leucine-rich repeat kinase 1)
- Prkca (protein kinase C, alpha)
- Rnf220 (ring finger protein 220)
- Sbno1 (strawberry notch homolog 1)
- Tek (TEK receptor tyrosine kinase)
- Vps35 (VPS35 retromer complex component)

Identifier: GO:0009967
Synonyms: up regulation of signal transduction; up-regulation of signal transduction; upregulation of signal transduction
Parent terms: is a regulation of signal transduction; is a positive regulation of cell communication; is a positive regulation of signaling; is a positive regulation of response to stimulus
Regulates: positively regulates signal transduction
Child terms with annotated genes: positive regulation of cytokine-mediated signaling pathway (64); positive regulation of abscisic acid-activated signaling pathway (1); positive regulation of platelet-derived growth factor receptor signaling pathway (10); positive regulation of Wnt signaling pathway (158); positive regulation of vascular endothelial growth factor receptor signaling pathway (14); positive regulation of brain-derived neurotrophic factor receptor signaling pathway (1); positive regulation of lipopolysaccharide-mediated signaling pathway (11); positive regulation of insulin-like growth factor receptor signaling pathway (12); positive regulation of fibroblast growth factor receptor signaling pathway (10); positive regulation of G protein-coupled receptor signaling pathway (52); positive regulation of Notch signaling pathway (49); positive regulation of Toll signaling pathway (1); positive regulation of smoothened signaling pathway (60); positive regulation of insulin receptor signaling pathway (30); positive regulation of antigen receptor-mediated signaling pathway (29); positive regulation of neurotrophin TRK receptor signaling pathway (7); positive regulation of Fc receptor mediated stimulatory signaling pathway (7); positive regulation of growth hormone receptor signaling pathway (3); positive regulation of pattern recognition receptor signaling pathway (106); positive regulation of transmembrane receptor protein serine/threonine kinase signaling pathway (115); positive regulation of glutamate receptor signaling pathway (12); positive regulation of vascular endothelial growth factor signaling pathway (14); positive regulation of ERBB signaling pathway (34); positive regulation of ephrin receptor signaling pathway (1); positive regulation of Fas signaling pathway (2); positive regulation of sphingolipid mediated signaling pathway (2); positive regulation of hepatocyte growth factor receptor signaling pathway (1); positive regulation of intracellular signal transduction (1231); positive regulation of glucose mediated signaling pathway (3); positive regulation of receptor signaling pathway via STAT (73); positive regulation of CD40 signaling pathway (1); positive regulation of excitatory postsynaptic potential (46); positive regulation of integrin-mediated signaling pathway (9); positive regulation of apoptotic signaling pathway (182); positive regulation of semaphorin-plexin signaling pathway (1)
